Organism: Homo sapiens
Source: Enrichr library Rummagene transcription factors
Set type: gene sets mined from supplementary tables of open-access papers
Resource: https://rummagene.com/

Genes (16):
- ARHGEF9 (Cdc42 guanine nucleotide exchange factor 9)
- CCDC80 (coiled-coil domain containing 80)
- CIT (citron rho-interacting serine/threonine kinase)
- CNR1 (cannabinoid receptor 1)
- CRTAC1 (cartilage acidic protein 1)
- ENPP5 (ectonucleotide pyrophosphatase/phosphodiesterase family member 5)
- FSTL5 (follistatin like 5)
- LINGO2 (leucine rich repeat and Ig domain containing 2)
- MDGA1 (MAM domain containing glycosylphosphatidylinositol anchor 1)
- MYH10 (myosin heavy chain 10)
- NDRG3 (NDRG family member 3)
- NFIA (nuclear factor I A)
- PBX1 (PBX homeobox 1)
- RBMS2 (RNA binding motif single stranded interacting protein 2)
- SALL2 (spalt like transcription factor 2)
- TENM2 (teneurin transmembrane protein 2)

Gene list: PMC7940623-41467 2021 21725 MOESM11 ESM.xlsx-Extended Data Table 9 regulons-PBX1 Extended PBX1
Study: PMC7940623
